Organism: Homo sapiens
Source: Enrichr library DisGeNET
Set type: genes associated with a disease
Resource: https://www.disgenet.org

Genes (31):
SDHD, GDNF, GGTLC3, JAK3, ERCC2, GGT1, SDHC, PTGS2, GGT2P, PDGFRA, SEMA3C, GGTLC4P, EDN3, SLC6A14, SEMA3D, NRTN, EDNRB, SLC26A9, IL10, ECE1, KIT, GGTLC5P, SDHA, SLC9A3, TYMS,
TREH, CFTR, SOX10, SDHB, RET, TNFRSF1A

Gene list: Intestinal Obstruction
